CENPA (Homo sapiens): relations recorded in curated interaction databases

CENPA interacts with AATF (BioGRID) [PMID 34079125]; ABL1 (IntAct) [PMID 17474147]; ACTB (BioGRID) [PMID 15009096]; ALYREF (BioGRID) [PMID 34079125]; ANKRD11 (BioGRID) [PMID 34079125]; APEX1 (BioGRID) [PMID 28986522]; ARGLU1 (BioGRID) [PMID 35271311]; ARID3B (BioGRID) [PMID 34079125]; ARL10 (IntAct/BioGRID) [PMID 28514442, 33961781]; ASF1B (BioGRID) [PMID 34079125]; ASXL2 (BioGRID) [PMID 34079125]; ATAD2 (BioGRID) [PMID 34079125]; ATAD5 (BioGRID) [PMID 34079125]; ATP5PD (IntAct/BioGRID) [PMID 26496610]; ATRX (BioGRID) [PMID 34079125]; AURKB (BioGRID/HPRD) [PMID 11756469, 17099693, 20593489, 20663916]; AURKC (BioGRID) [PMID 20663916]; BAZ1A (BioGRID) [PMID 34079125]; BAZ1B (BioGRID) [PMID 34079125]; BAZ2A (BioGRID) [PMID 34079125]; BBX (BioGRID) [PMID 34079125]; BCORL1 (BioGRID) [PMID 34079125]; BEND3 (BioGRID) [PMID 34079125]; BIRC5 (HPRD) [PMID 17099693]; BLM (BioGRID) [PMID 34079125].
CENPA interacts with BMI1 (BioGRID) [PMID 15009096]; BMS1 (BioGRID) [PMID 34079125]; BPTF (BioGRID) [PMID 34079125]; BRCC3 (IntAct/BioGRID) [PMID 26496610]; BRD2 (BioGRID) [PMID 34079125]; BRD3 (BioGRID) [PMID 34079125]; BRD7 (BioGRID) [PMID 34079125]; BRPF1 (BioGRID) [PMID 34079125]; BRWD1 (BioGRID) [PMID 34079125]; BUD31 (BioGRID) [PMID 34079125]; CACTIN (BioGRID) [PMID 34079125]; CASZ1 (BioGRID) [PMID 34079125]; CBX2 (BioGRID) [PMID 34079125]; CBX3 (BioGRID) [PMID 15009096]; CBX5 (BioGRID) [PMID 34079125]; CBX8 (BioGRID) [PMID 15009096]; CCDC47 (BioGRID) [PMID 34079125]; CCDC71L (BioGRID) [PMID 34079125]; CDCA2 (BioGRID) [PMID 34079125]; CDCA8 (BioGRID/HPRD) [PMID 17099693, 34079125]; CDK9 (IntAct/BioGRID) [PMID 26496610]; CDKN2A (IntAct/BioGRID) [PMID 27229929]; CEBPZ (BioGRID) [PMID 34079125]; CENPB (BioGRID) [PMID 15009096, 16622419]; CENPC (IntAct/BioGRID) [PMID 16622419, 19503796, 27580032, 34079125].
CENPA interacts with CENPH (BioGRID) [PMID 15009096, 16622419]; CENPI (BioGRID) [PMID 15009096, 34079125]; CENPK (BioGRID) [PMID 15009096]; CENPM (BioGRID) [PMID 15009096, 16622419]; CENPN (BioGRID) [PMID 15009096, 16622419]; CENPO (BioGRID) [PMID 15009096]; CENPQ (BioGRID) [PMID 34079125]; CENPT (IntAct/BioGRID) [PMID 15009096, 16622419, 19533040, 34079125]; CENPU (BioGRID) [PMID 16622419, 21454580, 34079125]; CENPW (IntAct) [PMID 19533040]; CHAF1A (IntAct/BioGRID) [PMID 19410544, 34079125]; CHD1 (BioGRID) [PMID 34079125]; CHD3 (BioGRID) [PMID 34079125]; CHD6 (BioGRID) [PMID 34079125]; CHD7 (BioGRID) [PMID 34079125]; CLN6 (BioGRID) [PMID 34079125]; COPS8 (BioGRID) [PMID 25727006]; CUL4A (BioGRID) [PMID 25727006]; CUX1 (BioGRID) [PMID 34079125]; DDB1 (BioGRID) [PMID 15009096]; DDX17 (IntAct/DIP/BioGRID) [PMID 20080577]; DDX18 (BioGRID) [PMID 34079125]; DDX24 (BioGRID) [PMID 34079125]; DDX31 (BioGRID) [PMID 34079125]; DDX39A (BioGRID) [PMID 32393512].
CENPA interacts with DDX3X (IntAct/DIP/BioGRID) [PMID 20080577]; DDX49 (BioGRID) [PMID 34079125]; DDX5 (IntAct/DIP/BioGRID) [PMID 20080577]; DDX52 (BioGRID) [PMID 34079125]; DDX54 (BioGRID) [PMID 34079125]; DDX55 (BioGRID) [PMID 34079125]; DDX56 (BioGRID) [PMID 34079125]; DEK (BioGRID) [PMID 34079125]; DHX37 (BioGRID) [PMID 34079125]; DIAPH1 (BIND/BioGRID/HPRD) [PMID 15085137]; DIAPH2 (BIND/HPRD) [PMID 15085137]; DIAPH3 (BioGRID) [PMID 15085137]; DNAJC9 (BioGRID) [PMID 34079125]; DNMT1 (BioGRID) [PMID 34079125]; DNMT3A (BioGRID) [PMID 34079125]; DNTTIP2 (BioGRID) [PMID 34079125]; DOT1L (BioGRID) [PMID 34079125]; DR1 (BioGRID) [PMID 34079125]; DSN1 (BioGRID) [PMID 34079125]; DSP (IntAct/DIP) [PMID 20080577]; E2F1 (BIND) [PMID 12808131]; E2F6 (BioGRID) [PMID 34079125]; EBNA1BP2 (BioGRID) [PMID 34079125]; ECPAS (BioGRID) [PMID 34079125]; EHMT1 (BioGRID) [PMID 34079125].
CENPA interacts with EIF4A1 (IntAct/DIP/BioGRID) [PMID 20080577]; ELF2 (BioGRID) [PMID 34079125]; ERCC5 (BioGRID) [PMID 34079125]; ERCC6 (BioGRID) [PMID 34079125]; ESF1 (BioGRID) [PMID 34079125]; FAM91A1 (BioGRID) [PMID 34079125]; FBL (BioGRID) [PMID 15009096]; FEN1 (BioGRID) [PMID 34079125]; FLNA (IntAct/DIP) [PMID 20080577]; FOXK1 (BioGRID) [PMID 34079125]; FOXK2 (BioGRID) [PMID 34079125]; FRG1 (BioGRID) [PMID 34079125]; FTSJ3 (BioGRID) [PMID 34079125]; FYN (IntAct) [PMID 17474147]; GATAD2A (BioGRID) [PMID 34079125]; GATAD2B (BioGRID) [PMID 34079125]; GLYR1 (BioGRID) [PMID 34079125]; GNL2 (BioGRID) [PMID 34079125]; GPATCH4 (BioGRID) [PMID 34079125]; GTF2F1 (BioGRID) [PMID 34079125]; GTF2F2 (BioGRID) [PMID 34079125]; GTF2I (BioGRID) [PMID 34079125]; GTF3C1 (BioGRID) [PMID 34079125]; GTF3C2 (BioGRID) [PMID 34079125]; GTF3C3 (BioGRID) [PMID 34079125].
CENPA interacts with GTF3C4 (BioGRID) [PMID 34079125]; GTF3C5 (BioGRID) [PMID 34079125]; GTPBP4 (BioGRID) [PMID 34079125]; H1-1 (BioGRID) [PMID 16622419]; H1-10 (BioGRID) [PMID 34079125]; H1-2 (BioGRID) [PMID 15009096]; H2AC20 (BioGRID) [PMID 16622419]; H2AC4 (IntAct/DIP/BioGRID) [PMID 20080577, 21743476, 24530302]; H2AC7 (BioGRID) [PMID 15009096]; H2AC8 (IntAct/DIP/BioGRID) [PMID 20080577, 21743476, 24530302]; H2AX (BioGRID) [PMID 16622419, 34079125]; H2AZ1 (BioGRID) [PMID 16622419, 34079125]; H2BC11 (IntAct/DIP) [PMID 21743476]; H2BC17 (BioGRID) [PMID 34079125]; H2BC21 (BioGRID) [PMID 15009096]; H2BC26 (BioGRID) [PMID 16622419]; H2BC3 (BioGRID) [PMID 20080577, 24530302]; H3-3A (BioGRID) [PMID 15009096, 24530302]; H3-3B (BioGRID) [PMID 15009096, 24530302]; H3-7 (IntAct/BioGRID) [PMID 28514442, 33961781]; H3C1 (BioGRID/HPRD) [PMID 15282608, 16622419]; H3C10 (BioGRID/HPRD) [PMID 15282608, 16622419]; H3C11 (BioGRID/HPRD) [PMID 15282608, 16622419]; H3C12 (BioGRID/HPRD) [PMID 15282608, 16622419]; H3C2 (BioGRID/HPRD) [PMID 15282608, 16622419].
CENPA interacts with H3C3 (BioGRID/HPRD) [PMID 15282608, 16622419]; H3C4 (BioGRID/HPRD) [PMID 15282608, 16622419]; H3C6 (BioGRID/HPRD) [PMID 15282608, 16622419]; H3C7 (BioGRID/HPRD) [PMID 15282608, 16622419]; H3C8 (BioGRID/HPRD) [PMID 15282608, 16622419]; H4C1 (IntAct/DIP/BioGRID) [PMID 15009096, 16622419, 19410544, 20080577, 20739937, 21478274 and 5 more]; H4C11 (IntAct/DIP/BioGRID) [PMID 15009096, 16622419, 19410544, 20080577, 20739937, 21478274 and 5 more]; H4C12 (IntAct/DIP/BioGRID) [PMID 15009096, 16622419, 19410544, 20080577, 20739937, 21478274 and 5 more]; H4C13 (IntAct/DIP/BioGRID) [PMID 15009096, 16622419, 19410544, 20080577, 20739937, 21478274 and 5 more]; H4C14 (IntAct/DIP/BioGRID) [PMID 15009096, 16622419, 19410544, 20080577, 20739937, 21478274 and 5 more]; H4C15 (IntAct/DIP/BioGRID) [PMID 15009096, 16622419, 19410544, 20080577, 20739937, 21478274 and 5 more]; H4C16 (IntAct/DIP/BioGRID) [PMID 15009096, 16622419, 19410544, 20080577, 20739937, 21478274 and 5 more]; H4C2 (IntAct/DIP/BioGRID) [PMID 15009096, 16622419, 19410544, 20080577, 20739937, 21478274 and 5 more]; H4C3 (IntAct/DIP/BioGRID) [PMID 15009096, 16622419, 19410544, 20080577, 20739937, 21478274 and 5 more]; H4C4 (IntAct/DIP/BioGRID) [PMID 15009096, 16622419, 19410544, 20080577, 20739937, 21478274 and 5 more]; H4C5 (IntAct/DIP/BioGRID) [PMID 15009096, 16622419, 19410544, 20080577, 20739937, 21478274 and 5 more]; H4C6 (IntAct/DIP/BioGRID) [PMID 15009096, 16622419, 19410544, 20080577, 20739937, 21478274 and 5 more]; H4C8 (IntAct/DIP/BioGRID) [PMID 15009096, 16622419, 19410544, 20080577, 20739937, 21478274 and 5 more]; H4C9 (IntAct/DIP/BioGRID) [PMID 15009096, 16622419, 19410544, 20080577, 20739937, 21478274 and 5 more]; HAT1 (BioGRID) [PMID 34079125]; HDAC1 (BioGRID) [PMID 34079125]; HDGFL2 (BioGRID) [PMID 34079125]; HELLS (BioGRID) [PMID 34079125]; HIRA (BioGRID) [PMID 34079125]; HIRIP3 (BioGRID) [PMID 34079125].
CENPA interacts with HIVEP1 (BioGRID) [PMID 34079125]; HJURP (IntAct/DIP/BioGRID) [PMID 16622419, 19410544, 19410545, 20080577, 21478274, 22406139 and 7 more]; HLTF (BioGRID) [PMID 34079125]; HMG20A (BioGRID) [PMID 34079125]; HMGA1 (BioGRID) [PMID 34079125]; HMGB1 (BioGRID) [PMID 34079125]; HMGB2 (BioGRID) [PMID 34079125]; HMGN2 (BioGRID) [PMID 34079125]; HMGXB4 (BioGRID) [PMID 34079125]; HNRNPU (IntAct/DIP/BioGRID) [PMID 20080577]; HP1BP3 (BioGRID) [PMID 34079125]; HSPA8 (BioGRID) [PMID 15009096]; INCENP (BioGRID/HPRD) [PMID 17099693, 34079125]; IPO4 (BioGRID) [PMID 34079125]; IPO5 (BioGRID) [PMID 34079125]; IPO7 (BioGRID) [PMID 34079125]; ISG20L2 (BioGRID) [PMID 34079125]; JADE3 (BioGRID) [PMID 34079125]; KAT6A (BioGRID) [PMID 34079125]; KAT7 (BioGRID) [PMID 34079125]; KDM2A (BioGRID) [PMID 34079125]; KDM2B (BioGRID) [PMID 34079125]; KIF18B (BioGRID) [PMID 34079125]; KIF22 (BioGRID) [PMID 34079125]; KIF23 (BioGRID) [PMID 15009096].
CENPA interacts with KIF4A (BioGRID) [PMID 34079125]; KIFBP (BioGRID) [PMID 34079125]; KIFC1 (BioGRID) [PMID 34079125]; KMT2A (BioGRID) [PMID 34079125]; KMT2B (BioGRID) [PMID 34079125]; KNOP1 (BioGRID) [PMID 34079125]; KPNA6 (BioGRID) [PMID 34079125]; KRI1 (BioGRID) [PMID 34079125]; L3MBTL3 (BioGRID) [PMID 34079125]; LAS1L (BioGRID) [PMID 34079125]; LCOR (BioGRID) [PMID 34079125]; LEMD3 (BioGRID) [PMID 34079125]; LEO1 (BioGRID) [PMID 34079125]; LIG3 (BioGRID) [PMID 34079125]; LMNB1 (BioGRID) [PMID 34079125]; LMO7 (IntAct/DIP) [PMID 20080577]; LRPPRC (BioGRID) [PMID 34079125]; LRRC41 (BioGRID) [PMID 34079125]; LYAR (BioGRID) [PMID 34079125]; MACROH2A1 (IntAct/BioGRID) [PMID 15009096, 16622419, 28514442, 34079125]; MAZ (BioGRID) [PMID 34079125]; MBD1 (BioGRID) [PMID 34079125]; MCM10 (BioGRID) [PMID 34079125]; MCM2 (IntAct/DIP) [PMID 26167883]; MCM4 (IntAct/BioGRID) [PMID 28514442].
CENPA interacts with MECOM (BioGRID) [PMID 34079125]; MECP2 (BioGRID) [PMID 34079125]; MICU1 (BioGRID) [PMID 34079125]; MIS18A (IntAct/BioGRID) [PMID 26942680, 28514442, 33961781]; MIS18BP1 (BioGRID) [PMID 34079125]; MLLT1 (BioGRID) [PMID 34079125]; MLLT6 (BioGRID) [PMID 34079125]; MORC2 (BioGRID) [PMID 34079125]; MRPL19 (IntAct/BioGRID) [PMID 26496610]; MRPL3 (IntAct/BioGRID) [PMID 26496610]; MRPL54 (IntAct/BioGRID) [PMID 26496610]; MRPS27 (IntAct/BioGRID) [PMID 26496610]; MSH3 (BioGRID) [PMID 34079125]; MSH6 (BioGRID) [PMID 34079125]; MTA1 (BioGRID) [PMID 34079125]; MTA2 (BioGRID) [PMID 34079125]; MTF2 (BioGRID) [PMID 34079125]; MYSM1 (BioGRID) [PMID 34079125]; NCBP3 (BioGRID) [PMID 34079125]; NFATC2IP (BioGRID) [PMID 34079125]; NIPBL (BioGRID) [PMID 34079125]; NOC3L (BioGRID) [PMID 34079125]; NOL10 (BioGRID) [PMID 34079125]; NOL8 (IntAct/BioGRID) [PMID 26496610, 34079125]; NOL9 (BioGRID) [PMID 34079125].
CENPA interacts with NOP14 (BioGRID) [PMID 34079125]; NOP2 (BioGRID) [PMID 34079125]; NOP53 (BioGRID) [PMID 34079125]; NOP56 (BioGRID) [PMID 34079125]; NPM1 (IntAct/DIP/BioGRID) [PMID 16622419, 19410544, 19410545, 20080577, 34079125]; NSD1 (BioGRID) [PMID 34079125]; NSD2 (BioGRID) [PMID 34079125]; NSD3 (BioGRID) [PMID 34079125]; NUP160 (BioGRID) [PMID 34079125]; NUP188 (BioGRID) [PMID 34079125]; NUP205 (BioGRID) [PMID 34079125]; OIP5 (IntAct/BioGRID) [PMID 26942680, 28514442]; OPTN (IntAct) [PMID 32814053]; ORC3 (BioGRID) [PMID 34079125]; PARP1 (BioGRID/HPRD) [PMID 12011073]; PARP2 (HPRD) [PMID 12217960]; PBRM1 (BioGRID) [PMID 34079125]; PCYT1A (BioGRID) [PMID 34079125]; PDCD11 (BioGRID) [PMID 34079125]; PDF (IntAct/BioGRID) [PMID 26496610]; PDS5A (BioGRID) [PMID 34079125]; PDS5B (BioGRID) [PMID 34079125]; PES1 (BioGRID) [PMID 34079125]; PGK1 (IntAct/BioGRID) [PMID 26496610]; PHC2 (BioGRID) [PMID 34079125].
CENPA interacts with PHF14 (BioGRID) [PMID 34079125]; PHF2 (BioGRID) [PMID 34079125]; PHF8 (BioGRID) [PMID 34079125]; PHIP (BioGRID) [PMID 15009096, 34079125]; PIAS1 (BioGRID) [PMID 34079125]; PIAS2 (BioGRID) [PMID 34079125]; PIAS4 (BioGRID) [PMID 34079125]; PINX1 (BioGRID) [PMID 34079125]; POLE (BioGRID) [PMID 34079125]; PPAN (BioGRID) [PMID 34079125]; PPIL2 (BioGRID) [PMID 34079125]; PPM1G (BioGRID) [PMID 34079125]; PRDM2 (BioGRID) [PMID 34079125]; PRKDC (IntAct/DIP/BioGRID) [PMID 20080577]; PRPF31 (BioGRID) [PMID 34079125]; PRPF6 (BioGRID) [PMID 34079125]; PSIP1 (BioGRID) [PMID 34079125]; RACGAP1 (BioGRID) [PMID 34079125]; RAD18 (BioGRID) [PMID 34079125]; RAD21 (BioGRID) [PMID 34079125]; RAI1 (BioGRID) [PMID 34079125]; RARA (BioGRID) [PMID 16622419, 19410544, 20080577, 34079125]; RBBP4 (IntAct/DIP/BioGRID) [PMID 19410545, 20080577, 34079125]; RBBP7 (IntAct/DIP/BioGRID) [PMID 20080577, 34079125]; RBM11 (BioGRID) [PMID 34079125].
CENPA interacts with RBM34 (BioGRID) [PMID 34079125]; REXO4 (BioGRID) [PMID 34079125]; RFC1 (BioGRID) [PMID 34079125]; RFC2 (BioGRID) [PMID 34079125]; RFC5 (BioGRID) [PMID 34079125]; RING1 (BioGRID) [PMID 15009096]; RLF (BioGRID) [PMID 34079125]; RNF169 (BioGRID) [PMID 34079125]; RNF2 (BioGRID) [PMID 15009096]; RPA1 (IntAct/BioGRID) [PMID 19410544]; RREB1 (BioGRID) [PMID 34079125]; RRP12 (BioGRID) [PMID 34079125]; RRP1B (BioGRID) [PMID 34079125]; RRP36 (IntAct/BioGRID) [PMID 26496610]; RSBN1 (BioGRID) [PMID 34079125]; RSF1 (BioGRID) [PMID 15009096, 24800743, 34079125]; RTF1 (BioGRID) [PMID 34079125]; RUVBL1 (IntAct/DIP/BioGRID) [PMID 19410544, 20080577]; RUVBL2 (IntAct/DIP/BioGRID) [PMID 20080577]; SDAD1 (BioGRID) [PMID 34079125]; SEC24B (BioGRID) [PMID 34079125]; SENP3 (BioGRID) [PMID 34079125]; SENP6 (BioGRID) [PMID 34079125]; SGO2 (BioGRID) [PMID 34079125]; SHCBP1 (BioGRID) [PMID 15009096].
CENPA interacts with SHPRH (BioGRID) [PMID 34079125]; SIRT6 (IntAct/DIP) [PMID 27043296]; SLC25A13 (BioGRID) [PMID 34079125]; SLC6A15 (BioGRID) [PMID 34079125]; SLF2 (BioGRID) [PMID 34079125]; SLFN11 (BioGRID) [PMID 33536335]; SLX9 (BioGRID) [PMID 34079125]; SMARCA1 (BioGRID) [PMID 34079125]; SMARCA2 (BioGRID) [PMID 34079125]; SMARCA5 (BioGRID) [PMID 15009096, 34079125]; SMARCC1 (BioGRID) [PMID 34079125]; SMCHD1 (BioGRID) [PMID 34079125]; SRBD1 (BioGRID) [PMID 34079125]; SRRT (BioGRID) [PMID 15009096]; SSRP1 (IntAct/BioGRID) [PMID 16622419, 28514442, 34079125]; STAG2 (BioGRID) [PMID 34079125]; STEEP1 (BioGRID) [PMID 34079125]; SUPT16H (IntAct/BioGRID) [PMID 16622419, 28514442, 33961781, 34079125]; TAF1 (BIND/BioGRID) [PMID 12808131, 34079125]; TAF3 (BioGRID) [PMID 34079125]; TBC1D14 (IntAct/BioGRID) [PMID 26496610]; TCF20 (BioGRID) [PMID 34079125]; TEX10 (BioGRID) [PMID 34079125]; TMCO1 (IntAct/BioGRID) [PMID 26496610]; TNPO3 (BioGRID) [PMID 34079125].
CENPA interacts with TOP1 (BioGRID) [PMID 34079125]; TOP2A (BioGRID) [PMID 34079125]; TOP2B (BioGRID) [PMID 34079125]; TOR1AIP1 (BioGRID) [PMID 34079125]; TPD52L2 (BioGRID) [PMID 34079125]; TPGS1 (BioGRID) [PMID 34079125]; TRIP12 (BioGRID) [PMID 34079125]; TRIP13 (BioGRID) [PMID 34079125]; TSHZ3 (BioGRID) [PMID 34079125]; TSR1 (BioGRID) [PMID 34079125]; TXNL1 (BioGRID) [PMID 34079125]; UBN2 (BioGRID) [PMID 34079125]; UBTF (BioGRID) [PMID 34079125]; UBXN7 (BioGRID) [PMID 34079125]; UHRF1 (BioGRID) [PMID 34079125]; URB1 (BioGRID) [PMID 34079125]; USP36 (BioGRID) [PMID 34079125]; USP48 (BioGRID) [PMID 34079125]; UTP20 (BioGRID) [PMID 34079125]; UTP3 (BioGRID) [PMID 34079125]; VAMP3 (BioGRID) [PMID 34079125]; VIRMA (BioGRID) [PMID 15009096]; VRK1 (BioGRID) [PMID 34079125]; WIZ (BioGRID) [PMID 34079125]; WTAP (BioGRID) [PMID 15009096].
CENPA interacts with XPC (BioGRID) [PMID 34079125]; XPO1 (BioGRID) [PMID 34079125]; XRCC5 (IntAct/DIP/BioGRID) [PMID 20080577]; XRCC6 (IntAct/DIP/BioGRID) [PMID 20080577, 34079125]; YY1 (BioGRID) [PMID 34079125]; ZBTB10 (BioGRID) [PMID 34079125]; ZBTB9 (BioGRID) [PMID 34079125]; ZC3H13 (BioGRID) [PMID 15009096]; ZFP91 (BioGRID) [PMID 15009096]; ZKSCAN4 (BioGRID) [PMID 34079125]; ZMAT2 (BioGRID) [PMID 34079125]; ZMYM3 (BioGRID) [PMID 34079125]; ZNF148 (BioGRID) [PMID 34079125]; ZNF174 (BioGRID) [PMID 34079125]; ZNF292 (BioGRID) [PMID 34079125]; ZNF362 (BioGRID) [PMID 34079125]; ZNF384 (BioGRID) [PMID 34079125]; ZNF451 (BioGRID) [PMID 34079125]; ZNF462 (BioGRID) [PMID 34079125]; ZNF512 (BioGRID) [PMID 34079125]; ZNF512B (BioGRID) [PMID 34079125]; ZNF536 (BioGRID) [PMID 34079125]; ZNF644 (BioGRID) [PMID 34079125]; ZNF711 (BioGRID) [PMID 34079125]; ZSCAN21 (BioGRID) [PMID 34079125].
CENPA is affected by double-stranded DNA fragment (IntAct) [PMID 14681455, 18097444, 23324462].
CENPA is in a complex with BMI1 (CORUM) [PMID 15009096]; CBX3 (CORUM) [PMID 15009096]; CBX8 (CORUM) [PMID 15009096]; CENPB (CORUM) [PMID 15009096, 27499292]; CENPC (CORUM) [PMID 15009096, 27499292]; CENPH (CORUM) [PMID 15009096, 27499292]; CENPI (CORUM) [PMID 15009096, 27499292]; CENPK (CORUM) [PMID 15009096]; CENPL (CORUM) [PMID 15009096, 27499292]; CENPM (CORUM) [PMID 15009096]; CENPN (CORUM) [PMID 27499292]; CENPO (CORUM) [PMID 15009096]; CENPT (CORUM) [PMID 27499292]; CENPU (CORUM) [PMID 15009096]; COBLL1 (CORUM) [PMID 15009096]; CUL4A (CORUM) [PMID 15009096]; DDB1 (CORUM) [PMID 15009096]; DHX38 (CORUM) [PMID 15009096]; FBL (CORUM) [PMID 15009096]; H2AC1 (CORUM) [PMID 27499292]; H2AC4 (IntAct) [PMID 14681455, 18097444, 23324462]; H2AC8 (IntAct) [PMID 14681455, 18097444, 23324462]; H2BC11 (IntAct) [PMID 14681455, 18097444, 23324462]; H2BC3 (CORUM) [PMID 27499292]; H4C1 (IntAct/CORUM) [PMID 14681455, 18097444, 21478274, 23324462, 27499292].
CENPA is in a complex with H4C11 (IntAct/CORUM) [PMID 14681455, 18097444, 21478274, 23324462, 27499292]; H4C12 (IntAct/CORUM) [PMID 14681455, 18097444, 21478274, 23324462, 27499292]; H4C13 (IntAct/CORUM) [PMID 14681455, 18097444, 21478274, 23324462, 27499292]; H4C14 (IntAct/CORUM) [PMID 14681455, 18097444, 21478274, 23324462, 27499292]; H4C15 (IntAct/CORUM) [PMID 14681455, 18097444, 21478274, 23324462, 27499292]; H4C16 (IntAct/CORUM) [PMID 14681455, 18097444, 21478274, 23324462, 27499292]; H4C2 (IntAct/CORUM) [PMID 14681455, 18097444, 21478274, 23324462, 27499292]; H4C3 (IntAct/CORUM) [PMID 14681455, 18097444, 21478274, 23324462, 27499292]; H4C4 (IntAct/CORUM) [PMID 14681455, 18097444, 21478274, 23324462, 27499292]; H4C5 (IntAct/CORUM) [PMID 14681455, 18097444, 21478274, 23324462, 27499292]; H4C6 (IntAct/CORUM) [PMID 14681455, 18097444, 21478274, 23324462, 27499292]; H4C8 (IntAct/CORUM) [PMID 14681455, 18097444, 21478274, 23324462, 27499292]; H4C9 (IntAct/CORUM) [PMID 14681455, 18097444, 21478274, 23324462, 27499292]; HJURP (CORUM) [PMID 21478274, 27499292]; HSPA5 (CORUM) [PMID 15009096]; HSPA8 (CORUM) [PMID 15009096]; KIF23 (CORUM) [PMID 15009096]; NUP93 (CORUM) [PMID 15009096]; PLPPR3 (CORUM) [PMID 15009096]; RACGAP1 (CORUM) [PMID 15009096]; RING1 (CORUM) [PMID 15009096]; RNF2 (CORUM) [PMID 15009096]; RSF1 (CORUM) [PMID 15009096, 27499292]; SHCBP1 (CORUM) [PMID 15009096]; SMARCA5 (CORUM) [PMID 15009096].
CENPA is in a complex with SRRT (CORUM) [PMID 15009096]; SSRP1 (CORUM) [PMID 15009096, 27499292]; SUPT16H (CORUM) [PMID 15009096, 27499292]; VIRMA (CORUM) [PMID 15009096]; WDR11 (CORUM) [PMID 15009096]; WTAP (CORUM) [PMID 15009096]; ZC3H13 (CORUM) [PMID 15009096]; ZFP91 (CORUM) [PMID 15009096].